46 XX gonadal dysgenesis
Rattus norvegicus, Rat Genome Database disease ontology annotations

A gonadal dysgenesis that is characterized by the lack of functional ovaries to induce puberty in an otherwise 46,XX female.

Identifier: DOID:14450
Synonyms: Gonadal Dysgenesis, XX Type; Ovarian Dysgenesis; Pure Gonadal Dysgenesis, 46,XX; XXGD; XX Gonadal Dysgenesis
Parent terms: is a gonadal dysgenesis; is a 46, XX Disorders of Sex Development; is a Primary Ovarian Failure
Child terms with annotated genes: ovarian dysgenesis 9 (1); ovarian dysgenesis 10 (1); ovarian dysgenesis 1 (1); ovarian dysgenesis 2 (1); ovarian dysgenesis 3 (2); ovarian dysgenesis 4 (1); ovarian dysgenesis 5 (1); ovarian dysgenesis 6 (1); ovarian dysgenesis 7 (1); ovarian dysgenesis 8 (1); 46,XX sex reversal 1 (1); 46,XX sex reversal 2 (1); Perrault Syndrome 1 (7); Ovarian Dysgenesis 11 (1)
Evidence codes: ISO sequence orthology; ISS sequence or structural similarity

Genes annotated directly (6):
- Bnc1 (basonuclin zinc finger protein 1): ISO from ClinVar PMID:25741868
- Fancl (FA complementation group L): ISS from MouseDO
- Fshr (follicle stimulating hormone receptor): ISO from ClinVar PMID:28492532; ISO PMID:7553856
- Mrps22 (mitochondrial ribosomal protein S22): ISO from ClinVar PMID:25741868
- Nr5a1 (nuclear receptor subfamily 5, group A, member 1): ISO from CTD PMID:19246354
- Psmc3ip (PSMC3 interacting protein): ISO from ClinVar PMID:25741868

Further genes annotated to more specific terms (17):
- Bmp15 (bone morphogenetic protein 15)
- Clpp (caseinolytic mitochondrial matrix peptidase proteolytic subunit)
- Dap3 (death associated protein 3)
- Esr2 (estrogen receptor 2)
- Fbn1 (fibrillin 1)
- Gpn2 (GPN-loop GTPase 2)
- Hrob (homologous recombination factor with OB-fold)
- Hsd17b4 (hydroxysteroid (17-beta) dehydrogenase 4)
- Mcm9 (minichromosome maintenance 9 homologous recombination repair factor)
- Mrpl49 (mitochondrial ribosomal protein L49)
- Nrxn1 (neurexin 1)
- Nup107 (nucleoporin 107)
- Sohlh1 (spermatogenesis and oogenesis specific basic helix-loop-helix 1)
- Sox9 (SRY-box transcription factor 9)
- Spidr (scaffold protein involved in DNA repair)
- Sry (sex determining region Y)
- Zswim7 (zinc finger, SWIM-type containing 7)
